# cataract 2 multiple types

Organism: Rattus norvegicus
Source: Alliance of Genome Resources disease annotations
Evidence codes: IEA electronic annotation

A cataract that has material basis in heterozygous mutation in the CRYGC gene on chromosome 2q33.

Associated genes (2):
- Crygc (crystallin, gamma C): implicated via orthology, IEA based on CRYGC (Hsa), Crygc (Mmu)
- Crygd (crystallin, gamma D): implicated via orthology, IEA based on Crygd (Mmu)

Identifier: DOID:0110235
Synonyms: CATARACT 2, COPPOCK-LIKE; cataract 2 multiple types with or without microcornea; Cataract, Coppock-Like; Cataract, Embryonic Nuclear; CCL; CRYGC-RELATED CONDITION
Parent terms: is a autosomal dominant disease; is a cataract
